melan-a_cell
Homo sapiens, Enrichr library Jensen TISSUES

Set type: genes or proteins expressed in a tissue or cell type
Resource: http://tissues.jensenlab.org/

Genes (10):
RAB38 DCT MC1R RAB32 TYR MLANA RAB27A PMEL MITF RAB21
